mmu-miR-135a-1-3p
Mus musculus, RegNetwork

Targets (5):
- Cul3 (cullin 3)
- Glyctk (glycerate kinase)
- Nfic (nuclear factor I/C)
- Ppt2 (palmitoyl-protein thioesterase 2)
- Rasgrp2 (RAS, guanyl releasing protein 2)
